# LINC01533

Organism: Homo sapiens
Source: Enrichr library lncHUB lncRNA Co-Expression
Set type: genes whose expression correlates most with the named gene across public RNA-seq samples
Resource: https://amp.pharm.mssm.edu/lnchub/

Genes (100):
ENOPH1 ACYP2 GFAP ASB3 UBE2E1 RFX4 PROP1 SEPTIN7 YWHAE CYLC2 PSRC1 IGDCC3 GEMIN6 PTN ZDHHC15 FSCN3 TAAR5 SEPTIN14 ADORA3 EXTL2 SEC61G POU3F2 ZNF420 OR3A2 SLC35G4
COA5 TMPO OR52A1 SPACDR GDF1 SLC35G5 LDHAL6A PEA15 HEY1 TMIGD3 DNAJC18 MAGED4B COL24A1 SLC35G3 PLAAT1 STARD3NL BAALC CLEC19A ZNF679 TMEM225 RGS6 GOLGA6C HLX OR4K2 RNLS
PRTFDC1 MEOX2 EPHB1 ITPRIPL1 MIR9-1HG TPST1 C3orf22 ID3 DBI CHI3L2 CCDC192 TIMP4 GPR34 SLC19A4P PRCP HNRNPH2 KLHDC8A KRTAP4-16 DENND2A DPYSL2 TLE6 ACRV1 MAGED4 AGPAT5 DPP10
SCRG1 SYT11 GAP43 MC5R PURG ING3 MSTN SVBP SNX3 OR9Q1 IQCJ-SCHIP1 STIM2 MT3 TUBB2B TUBA1A UBE2D4 MORF4L1 ANKRD34A SCHIP1 CHI3L1 KCNIP1 LHX8 STRIP1 CNN3 CSPG5
